intestinal type L enteroendocrine cell differentiation
Mus musculus, Gene Ontology annotations

The process in which relatively unspecialized cells acquire specialized structural and/or functional features of an intestinal type L enteroendocrine cell. Intestinal type L enteroendocrine cells are found in ileum and large intestine and secrete glucagon-like peptides.

Identifier: GO:7770023
Parent terms: is a enteroendocrine cell differentiation; is a intestinal epithelial cell differentiation
Aspect: biological process
Evidence codes: IEA electronic annotation; IMP mutant phenotype; ISO sequence orthology

Genes annotated directly (1):
- Arx (aristaless related homeobox): involved in, IMP PMID:22570716; IEA; ISO
